Organism: Gallus gallus
Source: Gene Ontology annotations
Aspect: biological process
Evidence codes: IBA biological aspect of ancestor; IEA electronic annotation

Genes annotated directly (3):
- CFTR (cystic fibrosis transmembrane conductance regulator): involved in, IEA
- KCTD7 (potassium channel tetramerization domain containing 7): involved in, IBA; IEA
- SLC26A3 (solute carrier family 26 member 3): involved in, IEA

GO term: membrane hyperpolarization
The process in which membrane potential increases with respect to its steady-state potential, usually from negative potential to a more negative potential. For example, during the repolarization phase of an action potential the membrane potential often becomes more negative or hyperpolarized before returning to the steady-state resting potential.
Identifier: GO:0060081
Parent terms: is a regulation of membrane potential
